# GOCC_METHYLTRANSFERASE_COMPLEX

Organism: Mus musculus
Source: MSigDB 2026.2.Mm, GO cellular component

methyltransferase complex

Members (119):
- Setd1b (SET domain containing 1B)
- Taf4 (TATA-box binding protein associated factor 4)
- Trmt6 (tRNA methyltransferase 6)
- Rbbp5 (retinoblastoma binding protein 5, histone lysine methyltransferase complex subunit)
- Mettl14 (methyltransferase 14, N6-adenosine-methyltransferase subunit)
- Rbfa (ribosome binding factor A)
- Snrpd2 (small nuclear ribonucleoprotein D2)
- Thumpd3 (THUMP domain containing 3)
- Ezh1 (enhancer of zeste 1 polycomb repressive complex 2 subunit)
- Prmt5 (protein arginine N-methyltransferase 5)
- Mcrs1 (microspherule protein 1)
- Gm42742
- Rnmt (RNA (guanine-7-) methyltransferase)
- Taf6 (TATA-box binding protein associated factor 6)
- Setd1a (SET domain containing 1A)
- Prmt1 (protein arginine N-methyltransferase 1)
- Dydc1 (DPY30 domain containing 1)
- Zc3h13 (zinc finger CCCH type containing 13)
- Pelp1 (proline, glutamic acid and leucine rich protein 1)
- Suz12 (SUZ12 polycomb repressive complex 2 subunit)
- Kmt2a (lysine (K)-specific methyltransferase 2A)
- Thumpd2 (THUMP domain containing 2)
- Virma (vir like m6A methyltransferase associated)
- Trim37 (tripartite motif-containing 37)
- Kdm6b (KDM1 lysine (K)-specific demethylase 6B)
- Coprs (coordinator of PRMT5, differentiation stimulator)
- Chaer1 (cardiac hypertrophy associated epigenetic regulator 1)
- Ramac (RNA guanine-7 methyltransferase activating subunit)
- Wdr77 (WD repeat domain 77)
- Trmt61a (tRNA methyltransferase 61A)
- Snrpb (small nuclear ribonucleoprotein B)
- Kmt2b (lysine (K)-specific methyltransferase 2B)
- Rnf2 (ring finger protein 2)
- Kdm1a (lysine (K)-specific demethylase 1A)
- Mga (MAX gene associated)
- Mettl6 (methyltransferase 6, methylcytidine)
- Tex10 (testis expressed gene 10)
- Phf19 (PHD finger protein 19)
- Nsd1 (nuclear receptor-binding SET-domain protein 1)
- Clns1a (chloride channel, nucleotide-sensitive, 1A)
- Uty (ubiquitously transcribed tetratricopeptide repeat containing, Y-linked)
- Epop (elongin BC and polycomb repressive complex 2 associated protein)
- Ruvbl1 (RuvB-like AAA ATPase 1)
- Rbbp4 (retinoblastoma binding protein 4, chromatin remodeling factor)
- Zfp335 (zinc finger protein 335)
- Bod1l (biorientation of chromosomes in cell division 1-like)
- Sars1 (seryl-tRNA synthetase 1)
- Rbm15 (RNA binding motif protein 15)
- Men1 (multiple endocrine neoplasia 1)
- Hdac2 (histone deacetylase 2)
- Ramacl (RNA guanine-7 methyltransferase activating subunit like)
- Prdm4 (PR domain containing 4)
- Senp3 (SUMO/sentrin specific peptidase 3)
- Hsd17b10 (hydroxysteroid (17-beta) dehydrogenase 10)
- Snrpd3 (small nuclear ribonucleoprotein D3)
- Kansl1 (KAT8 regulatory NSL complex subunit 1)
- Kmt2c (lysine (K)-specific methyltransferase 2C)
- Kdm6a (lysine (K)-specific demethylase 6A)
- Phf1 (PHD finger protein 1)
- Rbm15b (RNA binding motif protein 15B)
- Kmt2d (lysine (K)-specific methyltransferase 2D)
- Wdr5 (WD repeat domain 5)
- Mettl1 (methyltransferase 1, tRNA methylguanosine)
- Rcor1 (REST corepressor 1)
- Ino80c (INO80 complex subunit C)
- Ruvbl2 (RuvB-like AAA ATPase 2)
- Rbbp7 (retinoblastoma binding protein 7, chromatin remodeling factor)
- Aebp2 (AE binding protein 2)
- Hcfc1 (host cell factor C1)
- Dnmt3l (DNA methyltransferase 3-like)
- Prdm8 (PR domain containing 8)
- Snrpg (small nuclear ribonucleoprotein polypeptide G)
- Ncoa6 (nuclear receptor coactivator 6)
- 9630013A20Rik (RIKEN cDNA 9630013A20 gene)
- Gnmt (glycine N-methyltransferase)
- Paxip1 (PAX interacting (with transcription-activation domain) protein 1)
- Cbx5 (chromobox 5)
- Jarid2 (jumonji and AT-rich interaction domain containing 2)
- Erh (ERH mRNA splicing and mitosis factor)
- N6amt1
- Bacc1 (BPTF associated chromatin complex component 1)
- Riok1 (RIO kinase 1)
- Bud23 (BUD23, rRNA methyltransferase and ribosome maturation factor)
- Snrpf (small nuclear ribonucleoprotein polypeptide F)
- Wdr4 (WD repeat domain 4)
- Taf9 (TATA-box binding protein associated factor 9)
- Prpf31 (pre-mRNA processing factor 31)
- Mettl15 (methyltransferase like 15)
- Mettl4 (methyltransferase 4, N6-adenosine)
- E2f6 (E2F transcription factor 6)
- Dydc2 (DPY30 domain containing 2)
- Snrpe (small nuclear ribonucleoprotein E)
- Trmt112 (tRNA methyltransferase 11-2)
- Hdac9 (histone deacetylase 9)
- Snrpd1 (small nuclear ribonucleoprotein D1)
- Cbll1 (Cbl proto-oncogene like 1)
- Mettl5 (methyltransferase 5, N6-adenosine)
- Dpy30 (dpy-30, histone methyltransferase complex regulatory subunit)
- Taf1 (TATA-box binding protein associated factor 1)
- Mettl3 (methyltransferase 3, N6-adenosine-methyltransferase complex catalytic subunit)
- Las1l (LAS1-like (S. cerevisiae))
- Chd8 (chromodomain helicase DNA binding protein 8)
- Sirt1 (sirtuin 1)
- Wtap (WT1 associating protein)
- Hcfc2 (host cell factor C2)
- Eed (embryonic ectoderm development)
- Ezh2 (enhancer of zeste 2 polycomb repressive complex 2 subunit)
- Trmt10c (tRNA methyltransferase 10C, mitochondrial RNase P subunit)
- Phf20 (PHD finger protein 20)
- Taf7 (TATA-box binding protein associated factor 7)
- Bod1 (biorientation of chromosomes in cell division 1)
- Kat8 (K(lysine) acetyltransferase 8)
- Trmt11 (tRNA methyltransferase 11)
- Mtf2 (metal response element binding transcription factor 2)
- Max (Max protein)
- Alkbh8 (alkB homolog 8, tRNA methyltransferase)
- Ash2l (ASH2 like histone lysine methyltransferase complex subunit)
- Wdr82 (WD repeat domain containing 82)
- Cxxc1 (CXXC finger protein 1)

Exact source: GO:0034708
